Organism: Homo sapiens
Source: HGNC gene groups

Members (18):
ERV3-1 ERVFC1-1 ERVFRD-1 ERVH-10 ERVH-8 ERVH-9 ERVH48-1 ERVK-19 ERVK-21 ERVK-32 ERVK-6 ERVK-8 ERVMER34-1 ERVPABLB-1 ERVS71-1 ERVV-1 ERVV-2 ERVW-1

Gene group: Envelope ERV derived genes
Intact envelope genes have been shown to be transcribed in several healthy tissues, and the conservation in an otherwise degenerated ERV locus has led to speculations about a likely beneficial role for the host. These include (i) protecting the fetus due to immunomodulatory properties via an immunosuppressive domain located in the TM subunit of the envelope, (ii) preventing present-day retroviral infections by inhibiting cell entry of related exogenous retroviruses that use a common surface receptor, a process called receptor interference in which the receptor-binding-domain of SU blocks the receptor, or (iii) being used as triggers to provide cell-cell fusion in which the fusion machinery of TM is activated by binding of SU to a cellular receptor. References: PMID:12970426, PMID:18826608, PMID:10708449.
Identifier: HGNC group 1412
Parent terms: subgroup of Retrotransposon derived genes
